Organism: Xenopus laevis
Source: Gene Ontology annotations
Aspect: cellular component
Evidence codes: IEA electronic annotation

Genes annotated directly (1):
- chrnb1.L (cholinergic receptor, nicotinic beta 1 L homeolog): part of, IEA

GO term: acetylcholine-gated channel complex
A homo- or hetero-pentameric protein complex that forms a transmembrane channel through which ions may pass in response to acetylcholine binding.
Identifier: GO:0005892
Synonyms: nicotinic acetylcholine-gated receptor-channel complex
Parent terms: is a monoatomic ion channel complex; is a plasma membrane signaling receptor complex
